Organism: Homo sapiens
Source: ChEA3 tissue library, ovary
Content: genes co-expressed with the factor in samples of this tissue

Co-expressed genes (300):
PKP2 RGL1 AFF4 TMX4 FOXO1 PLXDC2 UBR3 MFSD6 CCDC6 PCGF5 ZEB2 SOCS5 ZNF189 GASK1B ALDH3A2 ATP2B4 ARHGAP20 MAN1A1 DPYSL3 ZFAND5 SAMHD1 BMPR2 APPL2 GLDN MYO9A
IL6ST TAB3 SORBS2 SECISBP2L PEG3 HS2ST1 WNK3 PPP1R15B PTPRG MKLN1 KIDINS220 CUL4B SLC46A3 TCAF1 MAP3K5 GATA6 FLRT2 ESYT2 FOS PRKAR2B KLHL4 PWWP3B ACSS3 RHOU PRKX
PJA2 KIF13B FKBP5 DHCR24 ATP1A1 SOS2 EIF4EBP2 PUM2 MBNL3 NR5A2 SPHKAP GREB1 CPM ZNF641 HSD11B1 BNIP3L RUNX2 TNFSF11 KIAA1958 NEK7 ZNF275 PDCD4 UGP2 GATA4 PTGS2
BACE1 CRYBG1 IL1R1 SLC47A1 SMARCA1 UBXN4 CDK19 FBXL4 AKAP11 PXYLP1 POT1 DPY19L3 ACSL4 NREP STAR BICRAL RTL9 TTC3 TMEM229A NOBOX HSD3B2 TECRL ELAPOR2 CDC14B NSG1
ADAMTS9 JCAD BRD10 PGAP1 RP11-1113L8.2 NPTX2 PIK3R1 SERINC3 PHF10 ATG2B PLA2G4A LATS1 TMEM200A RPL17P46 GSTA4 MGARP KDM6A MIA3 GAREM1 PCNX1 ITPR1 ATP8A1 ZNF160 WDR44 ZC3H11A
SEMA3A GPC6 SERINC1 RP11-815D16.1 SLC6A6 NPY2R USP34 EEA1 NDFIP1 CCDC69 HIPK3 PARP4 RAB11FIP2 TNKS SETDB2 SMIM14 ZBTB38 CYP51A1P2 LCN9 SMC6 THBS4 MCL1 MLH3 TRIP11 RP11-809N8.5
AADAC PSD3 ME2 MBNL2 BMPR1B LPP TGM4 HPCAL4 ZBED6 GNS C3orf36 SH3GLB1 SCML2P2 TMEM164 USP13 ELK1 FAM117B BIRC6 ARHGEF6 TRAPPC11 LINGO2 SCARB2 KLF9 CMAS MBOAT4
ADORA2BP1 WIPF3 ALAD PLP1 AKAP9 CCKBR SUCO ZMYM4 KL FGF12 MERTK CNST ANO6 AQP2 KCTD3 KIFAP3 PNRC1 GLG1 PORCN DENND4A NT5C1A BLTP1 AASS IRAK3 HSD3BP1
PRKCH RAPGEF4 SIMC1 CTB-50E14.5 VPS13D KLF3 CRISPLD2 ZFR COG6 OCRL CITED1 ID4 ITSN2 FOSB EGR1 CYP11A1 TMED10 ABCA8 ARMCX3 JUN LIFR VPS13C ARHGAP42 EDEM3 SYT11
DUSP6 ELOVL5 DOP1A ASXL2 FHOD3 RP1-229K20.5 CREG1 LRRC8B MRO GABPA TMEM37 RP5-1055C14.6 KCNT2 CD99 SDK1 SETX BBS12 FRS2 SFRP5 TRIP12 WI2-1896O14.1 MAGI1 B3GNT2 C2CD2 RDX
AC013461.1 MORC3 ACP3 CLOCK SLCO2A1 ABCA1 SSX2IP PSAP ZMYM2 PPM1L ZNF451 FRYL ATP2B1 C1S HDC MCC IREB2 HCFC2 EP300 INHA ZNF292 CADPS2 MMD CST2 PSME4
EFCAB14 HSPG2 PIK3CA HSPB3 ZNF518A FHIP2A TMEM150C SRPX SCARB1 ZBTB41 LHCGR FAM120B DENND4C GOLGB1 MARF1 SLC16A9 ARRDC4 RNF14 ADPRH CDH2 EXOC6B DCTN4 GREB1L ARHGAP31 LHFPL2

Transcription factor: NCOA1 (nuclear receptor coactivator 1)
